# abnormal accessory olfactory bulb morphology

Organism: Mus musculus
Source: Mouse Genome Informatics, Mammalian Phenotype annotations of single-gene genotypes

any structural anomaly of the forebrain region that coordinates sensory signaling arising from the vomeronasal organ; it is located on the dorsal-posterior portion of the main olfactory bulb, and the axons that leave the accessory olfactory bulb project to targets in the amygdala and hypothalamus

Genes whose perturbation gives this phenotype (5):
- Trpc2 (transient receptor potential cation channel, subfamily C, member 2): Trpc2<tm1Dlc>/Trpc2<tm1Dlc> PMID:11823606
- Naglu (alpha-N-acetylglucosaminidase (Sanfilippo disease IIIB)): Naglu<tm1Efn>/Naglu<tm1Efn> PMID:10588735
- Vmn1r49 (vomeronasal 1, receptor 49): Vmn1r49<tm3Mom>/Vmn1r49<tm3Mom> PMID:10219241; Vmn1r49<tm4(Or8a1)Mom>/Vmn1r49<tm4(Or8a1)Mom> PMID:10219241
- Olfm1 (olfactomedin 1): Olfm1<tm1.1Lex>/Olfm1<tm1.1Lex> PMID:26107991
- Gng8 (guanine nucleotide binding protein (G protein), gamma 8): Gng8<tm1(tTA)Rtir>/Gng8<tm1(tTA)Rtir> PMID:23836683

Identifier: MP:0009945
Parent terms: is a abnormal olfactory lobe morphology
